GO term: regulation of respiratory burst
Species: Homo sapiens
Database: Gene Ontology annotations
Description: Any process that modulates the rate frequency or extent of a phase of elevated metabolic activity, during which oxygen consumption increases; this leads to the production, by an NADH dependent system, of hydrogen peroxide (H2O2), superoxide anions and hydroxyl radicals.
Identifier: GO:0060263
Parent terms: is a regulation of metabolic process
Regulates: regulates respiratory burst
Child terms with annotated genes: regulation of respiratory burst involved in inflammatory response (7); positive regulation of respiratory burst (9); negative regulation of respiratory burst (4)
Aspect: biological process
Evidence codes: IDA direct assay; IMP mutant phenotype; TAS traceable author statement

Genes annotated directly (4):
- NOXA1 (NADPH oxidase activator 1): involved in, IMP PMID:16636067
- NOXO1 (NADPH oxidase organizer 1): involved in, TAS PMID:16636067
- RAC1 (Rac family small GTPase 1): involved in, IDA PMID:16636067
- RAC2 (Rac family small GTPase 2): involved in, IDA PMID:16636067

Further genes annotated to more specific terms (13):
- CAMK1D (calcium/calmodulin dependent protein kinase ID)
- CLEC7A (C-type lectin domain containing 7A)
- GRN (granulin precursor)
- IGHA1 (immunoglobulin heavy constant alpha 1)
- IGHA2 (immunoglobulin heavy constant alpha 2 (A2m marker))
- INS (insulin)
- INSR (insulin receptor)
- JCHAIN (joining chain of multimeric IgA and IgM)
- LBP (lipopolysaccharide binding protein)
- NCF1 (neutrophil cytosolic factor 1)
- RPS19 (ribosomal protein S19)
- S100A9 (S100 calcium binding protein A9)
- SLAMF8 (SLAM family member 8)
